Organism: Homo sapiens
Source: Harmonizome dataset JASPAR Predicted Human Transcription Factor Targets 2025
Set type: transcription factor
Association: target gene-transcription factor associations predicted using known transcription factor binding site motifs
Measurement: association by computational motif search

Genes (2218):
H4C15, ADH7, H3C7, COPS2, GCG, FAM25G, LECT2, KRTAP15-1, MUCL1, FGFBP2, PMEL, PRR9, H2BC4, BPNT1, TINAGL1, CD200R1L, ZNF559, TAAR2, MYL2, OR2G3, ARHGAP15, CHGA, BUB1B-PAK6, CPAMD8, FGL2,
KLRC3, UBASH3B, SPNS1, ENPEP, FRMD6, TBC1D19, OR4X1, FUT8, KIAA1586, TRIM6-TRIM34, ITFG1, CD163L1, CLEC4A, H2AC11, OR1C1, CEACAM21, MAGEB1, SOAT1, KDM3A, CD1E, FBXW10B, AMTN, GYPE, GLB1L3, TCF7L2,
GPAM, SLC25A21, ARG2, OR4E2, VDAC3, FNDC7, IFI44L, OOSP2, DLC1, EFCAB5, TMEM212, OR1A2, NLRP8, ZNF202, LURAP1L, PAGE4, TAS2R60, TRIM51, OR52A1, PANX1, OR6F1, OR3A1, KRTAP19-6, GREM1, SPINT4,
CAPZA3, PLCZ1, ENTHD1, GPX8, TCIM, PRSS58, PLPP6, BANK1, GRM7, MAL2, GNGT1, VEPH1, DNAJB7, POC1B-GALNT4, SLC38A1, SEMG1, CDH26, SIRT2, TRPC5OS, NPIPB12, XCL2, ANGPTL3, G6PC2, PMPCB, AKR1C8,
NPIPB5, MGAM2, PNKD, RIGI, DSPP, G3BP2, CRISP3, PRPSAP2, ANKEF1, ATXN7, MMP13, SERTM2, RIMBP2, GPR82, VPS26A, ZSCAN26, UBE2E3, SLC9C2, TAS2R13, FMO1, IFNA8, TARP, TAS2R16, SH3D19, NT5C1B-RDH14,
OR6C4, MYH4, ARHGEF10, PARD3, PCDHA11, PLA2G5, SLC26A3, RNF185, HAO1, SP5, SAMD9L, PRSS56, RBL1, PPIAL4E, FAM151A, OR5H14, TMED6, KERA, ABCB4, HINT3, GPR174, MSS51, OR5L1, MS4A13, DEFA5,
CLTC, TBC1D3G, DUT-AS1, OR5L2, ZCCHC4, DKK1, HECA, PLPPR5, GKN1, IGF2R, SHROOM3, CSRNP3, HEMGN, RFPL4AL1, RFPL4A, ASCL4, TGIF2LY, SPAG17, RGPD1, DNASE2B, CPA4, ZBTB40, GABRR1, ITGAM, PTN,
CUZD1, MYPN, OR8D4, IL23R, MUC22, UBE2B, ZNF197, TIPRL, OR4M2B, LMO2, FGB, ADGRG1, PM20D1, MBNL1, NME2, CDK8, FPGT-TNNI3K, OR52J3, DCP1B, PI15, METTL21C, KLC3, GRID2, WDPCP, TIGAR,
HTRA1, DEFB114, CPB1, FLG2, MIMS2, BTN3A3, NPIPB11, CENPS-CORT, CSRP1, PLCB1, KIF4B, ARHGAP25, KHDRBS1, ANP32D, AFM, RD3L, OR4C15, LZTFL1, LDHB, MEF2C, SLPI, TRAK2, GPN1, OR8J1, IBSP,
HERPUD2, SUFU, PCDHA12, CAVIN4, CALHM4, HBS1L, APBA2, PCDHB9, CFAP206, GTF2F2, OR5M1, CUBN, FABP6, SGPP2, ENAM, GJD3, CFHR5, STAT4, DYNAP, SLC2A14, IL36G, NMS, SEMA3C, WDR19, NYAP2,
OR52N2, KCTD4, PHLDB2, PLCL2, PABPC5, CDC5L, SEH1L, SLC39A12, PRKCH, GLRX, NR3C1, GRAMD2B, NXPE1, MINDY4B, SPANXN3, CDKL1, ATP6V0D2, ANKRD30B, CRIPTO3, OR4Q3, ATF6, ACOX3, POLR1H, PROC, CCR5,
GNRH1, TSPAN12, SH3YL1, CTAGE8, ZNF658, B3GALT2, CPHXL2, TFAP2E, FGG, RGS1, THSD4, SSU72L6, IYD, MRFAP1L1, PHF11, CAPSL, FABP2, OR10G7, OR6C2, METAP2, AKR1C4, FAM24A, RNF180, PPP4R3B, NPIPB3,
NPIPB4, GTSF1L, ALMS1, SPANXN2, OR6C3, EFCAB3, CLEC9A, USP17L30, USP17L28, USP17L22, USP17L23, USP17L20, USP17L5, USP17L29, USP17L26, USP17L27, USP17L24, USP17L25, USP17L15, USP17L13, USP17L11, ARTN, SNURF, PCSK6, AFF3,
ANKRD53, TET2, OR5H15, HIC2, THOC3, OTX1, ADAMTS19, RAB11A, ADGRA2, CYTL1, TRIM26, RPL34, TRIM64, LHFPL7, STK24, CLNK, LRRC8C-DT, MYCN, FBXW10, CMTM6, VWA5A, GPX5, CPPED1, LITAFD, OR5H2,
TMEM200A, FAM47C, CFHR3, PMP22, CT83, GNG11, CYB5B, KRTAP26-1, NTPCR, CMC4, TAAR9, STYXL2, BAG2, KCNJ1, ZNF66, CCIN, XIRP2, PRAMEF9, HSPB7, OR52N5, HAO2, CD300LD, SLC39A10, H2BC9, CPA2,
CATSPER4, NKX6-1, PPP1R17, MAPKAPK2, CMYA5, PRL, CNBD1, ATOH1, PCDHA4, REG1A, SEMG2, MEP1B, PRPF38B, NLRP2B, GPR52, CNTF, OR5M8, SLC16A10, STXBP3, PLEKHF2, KLHDC10, NOAZFP, OR10A5, NCAM1, LAMA4,
BTBD16, IGIP, PNRC1, SUMF2, ANKDD1A, BDH2, ADIG, ARMC1, RNF150, STARD3, BEST3, COMT, ZC3H11C, GRAMD1C, ADGRL2, DCAF13, UBR2, TDO2, MYF6, POC1B, LONP1, KLKB1, IGBP1, ATAD3C, SPATA45,
ST18, DDR2, KLHL9, CDK16, AEN, DDI1, MRPS14, KPNA2, ARHGAP5, KRT38, AREG, CITED1, GHR, SAMSN1, NBPF26, MAP3K4-AS1, IAPP, CFAP73, RABGAP1, IFI44, RGL4, CWC27, LAIR2, ST8SIA5, GPC3,
SPSB2, PITRM1, UBE3D, TRAF1, PSKH2, PARVG, PHC1, OR4A15, RALYL, CCR1, OR2AK2, APOL4, VSIG2, CENPQ, MMUT, ATL1, ITPRIPL1, CDH5, PDHA1, HIPK3, OR4F15, CFHR4, SRSF8, OR6N2, AMY2A,
TTLL4, FPR3, ZFP91, EXT2, KRTAP1-5, OR10A4, SLC16A4, OR8H3, PXYLP1, PIAS1, DEFB131A, OR6Q1, CTXN3, CER1, SLCO6A1, CD200R1, TNP1, KLHL8, ZNF793, CCL11, SPRY1, ITGBL1, PCNP, TSPAN19, LRRIQ1,
TEX101, TMPRSS4, MBD4, EFR3A, MAP4K5, MICA, MYO16, RUBCNL, DEFB136, REXO2, SLFN12L, VSIG10L, THAP3, PARVB, SCYGR10, ZNF354B, NRL, MYO3B, TRIM68, PMF1-BGLAP, RTL9, OR51V1, FIP1L1, LSM5, AVL9,
SHCBP1, SLC35A1, NINJ2, CTDNEP1, ZNF284, RNASE12, MED12, ODAM, HHLA1, PCDHB4, TECRL, VWA3B, THEM4, OR4N2, TPH2, GHRH, FRG2B, FRG2, MBL2, CCDC192, TGIF2LX, TMPRSS11F, KIAA0408, IGSF6, OR2D2,
OR6C70, KRTAP6-1, PROX2, CHRM3, PLA2G4A, DSCAM, OR2T35, GZMA, ICOS, FBXO27, PPT2, BSPH1, MOV10, ETDB, MAGOHB, GYS2, SNTN, KCTD18, MELK, FAM217A, PSMA6, TMEM232, GDF3, AIFM2, MMP8,
MAB21L3, LCE4A, OR6C6, EYS, TCERG1, SLC15A5, ZC2HC1B, CXCL6, STAMBP, CHPT1, PADI4, LY6S-AS1, PCP4, TAF11L7, LIMS1, ACTRT2, OR51F2, ADH1A, H1-5, FAM209A, OR2T34, PLPPR2, PMCH, RPL4, HPGDS,
RMDN2, ARHGEF9, RASSF8, IFNA21, RGS21, CCNB3, REP15, JAG1, CDC7, MFN1, ERGIC3, SRP72, SGCD, H2AC4, UBAP1L, MRPS35, LASP1, EEFSEC, ODAD2, SPDYE13, VPS72, ICE1, RPL26L1, GK3, CCN5,
ARL13A, CEP95, ARMCX3, SMR3B, NACA, ABCB11, CYB5R4, NANOG, DAB2, SPART, CAPNS2, ATAT1, FAM204A, PPP1R42, PKD2L2, ADGRG7, NAALAD2, NOL6, SERPINA7, RBBP6, NXNL2, OR52H1, PLCB4, HCLS1, NUMB,
BCKDHB, MAT1A, OR10H3, SLC14A1, ZDHHC22, SERPINH1, ZNF774, SYNGAP1, ITPRID1, GOLGA6L2, RAB44, DHFR2, BAG3, CR2, ASB11, ANO5, CCL4L2, CCL4, IQCF5, RBAK-RBAKDN, MTHFD2L, NMRAL1, FKBP3, RPS6KB2, ZBED6,
LIPH, ZC3H11A, SNX2, TSPAN13, ZNG1C, RFESD, IWS1, CDKL3, BCO2, FRG2C, OR10K1, CHMP7, CYLC2, OR9G4, OR10J4, REX1BD, TMEM273, HOXA10, HOXA10-HOXA9, KLRC4-KLRK1, KLRC4, CCNL1, OR5M11, ANXA8L1, UNC45A,
FAM184A, WFDC8, ASTN1, ASPN, FCER1A, OR8G3, LRP12, OR2T4, OR8U3, GGT6, LCN15, IDH3B, NOLC1, FSHB, GJB7, CCDC38, IFNE, BTN1A1, MRPS27, DEFB4B, SNRNP70, TAS2R31, ATP7A, PGK1, ZNF608,
GABPA, PSG2, TAS2R10, GC, KDM4F, MED29, PAF1, SMCO3, ARPC2, MMP10, CXCL9, KRTAP3-3, RPA3, TIAM2, FGGY, FAM169A, L2HGDH, OR5K1, YEATS4, AMPD1, HBG2, SANBR, CTLA4, GNPAT, FSAF1,
ASDURF, ESYT3, PPP1R26, SPATA21, DCLK2, OR4Q2, DRC1, TRMU, RPL3, EVA1A, OR52M1, KRTAP19-4, NME5, PI3, MITF, TMA7B, MMP25, ARHGAP11A, SWT1, NRN1, CLEC2D, LCE1F, CRACDL, PRR5L, OR8K3,
METTL26, NR1H3, TNS1-AS1, OR5AC2, STOML3, CHRFAM7A, FBXO34, SUN3, ZBTB5, UBE2C, SPDYE8, PCDHGA10, KIR3DL2, CDH19, MLIP, PROK1, TTF2, OOSP4B, DEFB106B, NYX, VCX3B, H2AL3, ARLN, PRKCSH, RIOK1,
GPR85, HSD17B7, EFCAB8, OR5AN1, CNTN6, TMEM209, CDK14, USP17L10, ATG7, OR7G2, ZNF776, TAS2R20, OSGIN2, SMARCA2, DEFB130A, DEFB130B, NXPE2, KCNJ16, CDKN2B, RAD54B, GNE, CDC14A, SCG5, PLVAP, RTN4R,
KCTD6, PCDHB6, POC5, OR1S2, GABRR3, GYPB, SLCO1B1, ADHFE1, ADAM18, OXT, TXLNB, USP17L1, USP17L4, CA14, C1D, EPHA3, USP17L21, USP17L19, USP17L17, USP17L12, USP17L18, GALNT8, OR13G1, NUBPL, GLI3,
KBTBD2, TTPAL, SLC39A13-AS1, POLR1B, LINC02762, CFAP54, NUDT13, NSG1, SPANXA2, KCTD3, VAMP7, OS9, VAMP4, OR10H5, KCNJ13, PCDHGA12, LRRC19, FAM110B, AFAP1L1, KLHL28, ALPK2, ZNF547, CRLF2, OR6C1, PCDH15,
HOXD8, CCL18, CENPI, KIFC3, ACADM, AKIRIN1, NBPF19, CDH11, MIXL1, CHRNB4, PLEKHA5, ANKRD61, ATP6AP1, PPIAL4A, PPIAL4C, PQBP1, GDF10, RPS19BP1, SAMD3, TMEM178A, YPEL5, OR10A7, TRDMT1, LCE2A, CYP4A11,
MS4A1, LRRC10B, HEATR1, SYCP2L, CUL4B, FTHL17, PAAF1, XK, SPINK9, CCDC149, SPINK6, VCAN, KLHL38, SPMIP3, NUP107, BPIFB1, TGM3, PTPRU, VPS4A, CLDN17, SETSIP, TPBG, AIFM1, ITGB5, EFCAB11,
TSPYL6, COL9A1, PRDM13, PHEX, SIX6, SPRR2F, PHF20, IL32, GALP, COA4, GPBP1, TBC1D3I, NAP1L2, AZIN2, AK2, HMCES, OR8H2, KRTAP9-7, LXN, RABEPK, OR13C4, PSKH1, ITIH6, ZAP70, TREML1,
CD1C, KRTAP22-1, CR1L, PGC, IL1R1, BRIP1, HMGB3, CACYBP, QPCT, CYBRD1, PNLDC1, LCA5, IGSF23, AKR1C2, ST6GALNAC3, MROH2B, USP25, IL10, ARR3, UBD, ARL4D, GCFC2, SPATA19, RAB27B, COL17A1,
GXYLT2, SYNPO2L, ACKR4, GABARAPL1, SP8, IQGAP3, GEN1, ZDBF2, NDUFA2, IRAG2, LGALSL, ZNF559-ZNF177, GLO1, CCDC60, ARPC5L, RPL35, TAS2R9, DDX3Y, ZNF563, CRYGC, EIF2B2, NDRG1, ANKRD60, CCDC148, PKP4,
FSTL5, ZNF704, FGD5, SMIM10, IFNA16, LRRN1, INSL6, LRIG2, CD74, ENPP2, SLC7A8, DEFB126, TLDC2, OR4D9, OR2W3, OR10C1, AVIL, EBAG9, SIGLECL1, ZNF892, XTBD1, CARD18, TMEM9, TRIM4, FCRL6,
CDCA7, EGFL8, TAF3, MRGPRX2, TCAF1, INHBC, TLCD5, SNX30, LY86, DEDD2, CDH12, GPR87, NOTCH2NLC, LHPP, FHDC1, SGMS2, SHC1, PLEKHA6, C1QTNF7, AZIN1, HOPX, CMSS1, PRDM2, MINPP1, AACS,
TRIM69, DIAPH2, DDI2, IL22RA1, ADAM22, S100B, SCN3A, CLCN4, POU2AF3, SLC6A14, ZNF212, SPACA5, PCDH7, BIK, CMTM1, CYP27A1, DHRS7C, A1CF, RAD23A, CAVIN2, GARIN1B, ETV6, CCDC126, ARID1B, IL21,
CCL1, LYRM7, ARL14EPL, NEBL, GFI1B, PFKFB1, OR4F6, UPK3A, LEUTX, GAN, ZNF98, MAP3K20, CD86, ZNF708, PFDN4, OR2M2, LRRIQ3, FPGT, DCAF15, H2BC12L, TNXB, OR6X1, RAB41, TMEM265, TRIM77,
TMSB15C, DUSP29, SLCO1C1, NUF2, TIMM8A, CPNE1, POU2F3, ABRAXAS1, CCDC54, AMBN, PTGES2, OR1L3, FCER2, IL18RAP, SYNPR, TRPM6, CEACAM7, GFRA2, ELF3, ABHD17B, CRX, CREB3L4, GOLGB1, HLA-DRB3, WBP11,
TLE4, CXCL10, KCNK18, SAP30, CYP4Z1, VWC2L, ECHDC2, UNC13C, SYCP2, CES1, ZMYM4, HTR2B, FTSJ3, GLYAT, OARD1, C1QTNF3, CNGA2, TMEM196, ADD3, SOSTDC1, UTS2R, KLB, OR10T2, EIF4G1, CCDC198,
ROPN1B, EPX, LPXN, TCEAL6, H1-8, GNRHR, MARK4, FANCC, SMIM9, TMCO5A, IFITM2, THG1L, VCX, P2RY12, OR8S1, SCOC, KRTAP20-1, CTNNB1, PPAN-P2RY11, GSTCD, ANKFN1, PRRX1, LYZL1, PGM5, OR5M9,
NFIA, OR8U1, NPRL3, RAD17, EVI2A, UBE4B, PSMD11, PRSS51, REG4, RHBDD2, TM9SF4, CERCAM, VEGFA, CD48, DMRT2, FOCAD, RFTN2, SPRR1B, PCDHA2, MRPL43, TBC1D25, BNIPL, MYH14, TAS2R41, ANKRD31,
SSTR1, HTR4, TTR, RAB3GAP2, CEACAM6, NRIP1, YTHDF2, LANCL3, DPPA3, KRTAP2-3, SERPINI2, CCDC167, NOTCH2, VNN2, SNRPA, ZG16, CCL7, RUVBL1, NPIPA2, TNFSF11, TM9SF2, UBN1, SLITRK4, SLTM, CAPN7,
MAOA, MXD1, ZNF513, OR10G9, TF, NUFIP1, MPZ, SLC44A1, TAS2R4, KRT20, TAS2R39, FLG, HOXA11, KRTAP1-3, SCGB2A2, CHAF1B, NPL, MMP27, OR51B6, GPHN, TMUB2, TAAR8, ADAM7, DNAJB4, DDAH1,
PCDHB5, RRP8, EME2, ILK, KCNK10, RAD21L1, DUT, FAM234B, RTL3, ANTXR1, VPS51, ANKUB1, ISLR2, NPHP1, LCE3B, CATSPERH, COL6A5, LANCL2, NRSN1, ARHGAP24, DMAC1, HIGD2A, POPDC2, ACOT4, NOP16,
ARL9, TC2N, ABCB1, ZNF365, CLCA4, EHBP1, KPRP, ACACB, ARGFX, R3HDML, FA2H, LIPC, FAM229B, FAR2, TSPAN8, MIX23, MGP, ZNF549, MMP7, LAG3, CNOT2, IFNA5, IFNA4, LGALS7B, IFNA14,
MARCHF7, TRIM51G, ZNF511, NLRP7, PCDHB8, OR4N5, A2M, TRIM63, MSI2, UXT, SCYGR5, FCRLB, HDAC1, PLSCR2, ARHGEF11, MYH1, IGSF9, MSANTD5, CFAP126, OR10G4, PDE8B, BCL2L12, NAV2, ABI3BP, TKTL2,
SRC, MRS2, HSD17B12, AKAP11, CALD1, HOXA2, AGFG2, LIPK, TINAG, OR52B4, CRISPLD1, TRIM64C, HLA-DRB5, GOLGA1, TEX46, AQP11, CDC6, OR2T12, TAS2R3, S1PR3, STAT5A, ACTMAP, RHOH, TAF11L6, TAF11L4,
TRIM2, ANKS1A, IL1A, MGME1, NTNG2, TBC1D8B, NEU3, ABCC9, TRPA1, TAF11, MNAT1, PTX4, GNLY, PTF1A, PXDN, FAM222A, BPY2C, GIMAP2, MAVS, IFIT1B, MAT2B, MDFIC, OR52E2, CALHM6, OTUB2,
CDK1, KCNAB1, FAM170A, GLOD4, HOXD12, PRDX1, ADGRE1, MRM3, SLC16A12, TAF11L13, CADPS2, SCNN1B, SMOX, MICAL2, ZNF221, RAP2C, SYNDIG1, STC1, SMR3A, BUD13, CEBPE, BTBD10, OR6Y1, SPDYE4, SCN10A,
HSPA2, TERB2, KRTAP19-5, ACBD5, STEAP2, COG3, COL3A1, RGS18, OTOGL, NPVF, SLC52A1, TAF11L2, OTUD6B, IL20, IFNAR2, ATG5, LINC02893, STRIT1, TNFRSF19, OR4M1, OR2AE1, HSFY2, PDE3A, SLC2A12, LIX1,
ZNF135, LYZL4, SMARCAD1, OR5H1, ACE2, ARHGAP36, PCYOX1, PATE3, SMG7, PSTPIP1, AKR1C1, PSMC6, CDH9, CD274, CDX4, KRTAP9-6, SFRP4, TP53, ARPC1A, FGD4, FSBP, ZFP30, UPP1, MFAP3L, DDX4,
ADGRE5, ZNF582, LCE3C, STPG4, POU4F3, MON2, CNTRL, PLAC9, H4C7, AADAT, RAB5B, CD300LB, GOLGA6L25, BCAS2, SEC11C, MLANA, HEATR5A, GABRG2, PMS2, AIMP2, LHFPL1, GOLGA6D, GOLGA6B, ZKSCAN2, GALNT15,
MEIG1, GGNBP2, RABL6, FGF13, FABP3, GPX2, MRPL15, NSUN3, KIF2B, UGT2A3, CCDC169-SOHLH2, ERCC6L2, PALS1, ADH6, INTU, OR56A4, TAX1BP1, ETFB, PRLR, ZNF24, TBCE, MMP2, AMZ2, RPL23, NOC3L,
PDPN, OR51T1, IFNL3, TEDDM1, ARHGEF19, ATOX1, UGT2A1, SMAP2, TIMP1, SCN11A, WDR48, TBC1D3K, CEACAM4, TBC1D3E, SSX5, TMEM74, PRB4, ATP13A5, NOX4, CHMP4C, RBKS, MED7, WNT8B, HOMER2, PPL,
UQCC1, TXK, EFNA1, UGT2B15, FAT4, DDX60, LYPD1, OR2A42, MIURF, TRAPPC8, OR13C3, FAM3D, LCE7A, FEZ2, OMD, CENPM, TIE1, SPDYA, SPATA24, SMIM45, STARD8, TRAPPC2, CEP20, KRTAP19-2, MMRN1,
MAP3K4, ZNF263, ATF4, ZNF100, KLK2, ZFYVE19, SFTPA2, DIPK2B, DEFB118, SERPINB5, OR2A2, BABAM2, DHX34, MTRF1L, OR11H4, RNASEH2A, SERPINA9, DMRT1, TIPE1, LRRC30, CDH4, OR7D4, AOAH, HYDIN, RBM33-DT,
HMGB4, KCNH5, IFNG, SHKBP1, PALLD, CHMP4B, DNAH11, TEX53, RPP30, PTAFR, LRRTM2, KPNA7, CDC25C, APOBEC1, MEIOC, LGALS1, BET1, SLC4A3, WFIKKN1, NHP2, PAFAH2, GOLGA6L7, LTB4R2, TEAD4, ZNF587,
ART4, HPSE2, SSX7, RBPJ, BAZ2B, SLC9A1, CHEK2, TAFA4, MRLN, SUOX, SPACA9, OR52R1, SMAD1, MARVELD2, EIF1, TEDC1, TMEM191B, SMLR1, ACADL, DTD1, WFS1, DPP9, DNAAF5, MPRIP, ITGB1BP2,
PRR27, AGR2, ANKRD1, NEDD4L, ASGR2, EXOSC9, EYA1, S100A7A, KLHL24, BLOC1S4, PIGV, WDR33, MSH5, SPNS3, ZRANB1, CCSER2, GKAP1, CEACAM18, HBD, LIMK2, SERPINB10, WFDC13, SELENOH, TM4SF18, HESX1,
APPL1, CMTM8, ABRA, ELMOD1, RAB40AL, GSTM3, MTMR2, CD3E, OR6B3, SNRPB, POLR2D, MASP1, RIN2, CD247, ABCG5, ELSPBP1, GSTA1, P2RX7, PLP1, L1TD1, RNF144B, IGSF5, NCKAP1L, ZNF175, IL20RB,
GRK7, GGA2, H2AC14, OR5A2, CD2, DDX11, WDR13, ZNF618, TAS2R42, KRTAP4-1, TNFSF10, PTRH2, TXNDC8, HTN3, NAA50, HSFY1, ATP6V1A, VIM, UCN3, DNAJC15, GALNT11, OR6K3, HIF1AN, SCPPPQ1, MYADM,
PIKFYVE, DAOA, PHF1, GAGE12J, NPFFR2, GIMD1, ZNF862, LAMA2, PTCHD4, TAS2R43, EEIG2, CASP12, DEFB110, VLDLR, NPPB, CBLN2, TFEB, BDKRB1, ADPRHL1, NELL2, ATP11C, NUDT4B, OR6C68, SOFU1, CDH18,
VN1R5, PMEPA1, CRYGA, OR2AG1, NLGN4Y, PFKFB2, KLHL36, PIK3C2G, CBY3, OR2AJ1, GJA9, ANXA10, PCBP2, TSPAN6, DMAC2L, SULF1, RNF151, TACR3, TMPRSS12, GBP2, RBMY1F, RBMY1E, RBMY1D, OR2A25, PITX2,
WTAP, CD163, ARMC2, DEFB112, ZNF518B, IFNA6, ATP1B4, CCDC15, TAS2R50, KIF18A, METTL15, CCDC138, OR5AL1, AGXT, MMAA, RCC1, ACSM2A, ADAMTS18, EPGN, GLYATL2, NDUFAF4, JAM3, GAP43, OR2A7, EPB41,
KLHL7, VSIG1, DEFB107A, MSTN, RSPH6A, PCDHB13, HLA-DRA, TOX4, MGAT4C, FITM1, OR4K14, CSGALNACT2, PSG8, IMPG2, SLC9A9, RSKR, ITGB1, CYP1A2, LIPT1, TSGA10, SAPCD1, TAF9B, KRT28, RNF7, XAF1,
GJA4, FLRT3, GDAP1, MYOZ2, GPR21, FTO, PCDHGA9, RFLNB, HBE1, OR51B5, SLC10A1, ATP6V1C2, TASL, DUSP13B, SBDS, COL10A1, SLC36A3, GK2, TMEM33, IQCF6, LRRC69, HYI, KIR2DL3, SEC22A, ZNF730,
CD27, CBLL1, OMG, SLC30A10, FBXO9, H1-2, SCAF11, NUTM2G, OR2T5, ITGA6, CCDC172, SERPINB4, SPATA18, PDZRN4, PROSER3, PPP1R3A, DCAF10, CRYGS, HSPB6, PNPLA4, BPY2B, KLHL41, POLI, BPY2, MTX2,
NXPE3, B9D2, TAAR1, ATP1B3, OR56B2, IFT81, CXCL8, NHLH2, NAE1, ZBTB38, CMC2, OR4K1, UTS2, AP4M1, SLCO1B3, ZNF577, PKN2, ST6GAL2, DOHH, KLRC2, GRAP, MTF2, SUCO, EXOC4, ZNF226,
DNM3, DDX60L, DENND10, ACSM2B, ANGPT2, FAM153A, SLC9A4, CDYL, PCDHGA3, MAP3K19, CRYBB3, RNF141, ANKRD12, MRPL35, CYP4F3, SLC7A7, MRPL52, PACRG, NFYC, CDKAL1, BMP4, GPR75, CCDC91, CFAP68, DCDC2B,
ZSCAN9, LINC02560, RFPL4B, OR2T11, CAMK1G, GABRA2, ATG13, CABS1, ZNF888, ARMC12, PRH2, UGT1A9, MAP2K5-DT, ANKRD20A1, SEC24D, CEACAM19, SPAM1, P2RY2, SALL2, OR5T2, ZNF536, LIPN, PAGE2, PAGE2B, OR5H6,
PSMB4, PRIMPOL, LMNB1, FUT4, SLC8A1, PAPPA2, OR51B2, PIWIL4, ZKSCAN3, BRI3BP, NOMO3, NOMO1, RIPOR2, PRAMEF14, RAD51AP2, OR51A7, PRAMEF13, LSM6, OR7G1, MRPL50, LYPLAL1, CAPN2, NFKBIZ, PRKAR1A, TUBA3C,
APH1B, LEP, FMC1-LUC7L2, IFI16, MMP3, OR4L1, GMDS, SEC31B, NR1H4, TRHR, NTM, UTP14C, TMEM39A, KRT75, KIT, POGLUT1, KRTAP13-1, PRAMEF26, CCNB2, KRT17, PLPPR1, OR8I2, TMEM225, AFF1, PDZD11,
CTSS, DNAI3, ITGAL, ZNF85, CYP7B1, TDRD5, ADAMTS15, GPX3, OR4K2, AMY2B, CKAP4, MRPS18B, HVCN1, MYCT1, OR11H2, LIPF, HTR3B, PECR, GLRX5, L3MBTL3, KRTAP20-4, ASCL5, PPP2R2B, TBC1D14, TTC21A,
ATP6V1G2, PHF14, OR5D13, ADH1C, BHLHE22, EED, ZNF184, CIMAP3, OR5AP2, ABCB5, DTD2, GPRC5C, RIT2, CATSPER1, S100A12, COL4A2, SPATA31D1, PDYN, OTULIN-DT, MILR1, IL11RA, PTK2, ZNF324B, CDC42EP3, TRIM22,
MMP1, CEP135, CCN3, H2BC14, GSTA5, ABHD2, GPRIN1, MMADHC, RPE65, CLDN12, VPS33A, ZNF831, ATPAF1, CALU, RGS4, CFH, SLC19A3, OR12D2, DEFA3, ROBO2, PHYH, DNA2, TMC5, GPR18, UGCG,
PRAMEF20, POU2AF2, PRKG1, GLI4, KRTAP19-3, GCC1, PKD1L2, OR5B12, RALGPS2, CCNG1, WFDC3, MYRFL, DNTTIP1, MPV17L2, PSD4, ABRACL, HTRA4, GASK1A, SLITRK2, IL1R2, OR5V1, OR2J1, CDPF1, TPX2, OAS3,
OR8H1, TMEM182, SLC67A2, PLEK, ASB4, H1-7, H1-6, MAGEB3, MYB, CYP3A5, HSPB3, ERLIN2, PROX1, GPR15LG, PTTG1, CIBAR1, CNTNAP4, ZNF462, SH2D1A, SLC25A26, KCNE4, CXCL17, PPP2R1A, NDC80, DAZAP1,
IFNA1, PPY, TYRP1, CNPY3, FAM216B, TAF13, SCHIP1, H2BW2, VIT, ANK2, OLFML2B, PCP4L1, SNTB1, ALKBH3, KIAA1671, SLC35A3, TECTA, SLC34A2, PLEKHG4, PRPS1L1, CAPN1, AP1M1, LRRC28, TUBA1C, CAGE1,
BTNL2, EBLN2, HRNR, EPCIP, GSTM2, TAS2R1, H2AC7, DNAJC10, STX17, SIRPG, CAPZA2, ASB2, IFT43, SETMAR, PPM1B, TSEN2, FAM149B1, PLPP7, XPO7, CLSPN, GPRASP1, IFI27, ZSWIM4, ASB5, STIM2,
MAMLD1, FOXO1, IGFL2, NHLRC3, STATH, UTP4, XRRA1, METTL9, GPR141, KCNU1, KRT27, ASIC5, KCND2, PRRC2A, SPMIP10, ZFP64, CREB5, DDHD2, GMCL1, TMEM45B, GABRR2, INTS10, BMAL2, SPATA7, DEFB113,
KTN1, IZUMO1R, FGA, IL22RA2, NCOA7, ASAH2, PLEKHG7, COG4, TSFM, SLC35G4, AANAT, PDHA2, LPAR2, ERI1, KDELR2, WBP1L, SPANXA1, SPANXD, ZNF300, ZFAND2B, ESD, TAS2R7, OPRM1, HHLA2, BTBD3,
SF3B4, MSH4, ZNF514, OLFML3, GLCCI1, HTRA3, ST3GAL3, NANOGP8, TPI1, COX7C, SLC2A9, ASPRV1, NDUFS6, M6PR, NPIPB9, MS4A12, MINAR2, CNGB3

Gene list: TCF7
transcription factor 7 (T-cell specific, HMG-box). The protein encoded by this gene is a transcriptional activator that plays an important role in lymphocyte differentiation. This gene is expressed predominantly in T-cells. The encoded protein can bind an enhancer element and activate the CD3E gene, and it also may repress the CTNNB1 and TCF7L2 genes through a feedback mechanism. Several transcript variants encoding different isoforms have been found for this gene. [provided by RefSeq, Oct 2011] (NCBI Entrez Gene Database, 6932)
Link: https://ncbi.nlm.nih.gov/gene/6932
